Organism: Gallus gallus
Source: Gene Ontology annotations
Aspect: biological process
Evidence codes: IBA biological aspect of ancestor; IEA electronic annotation; ISS sequence or structural similarity

Genes annotated directly (3):
- DNASE1 (deoxyribonuclease 1): involved in, IEA; IBA; ISS PMID:29191910
- DNASE1L2 (deoxyribonuclease 1 like 2): involved in, IEA; IBA
- REXO4 (REX4 homolog, 3'-5' exonuclease): involved in, IBA; IEA

Genes annotated directly: involved in, IEA (5):
DFFB, DNASE1L3, NME5, NME7, NME8

Further genes annotated to more specific terms (7):
- CASP6 (caspase 6)
- DICER1 (dicer 1, ribonuclease III)
- DNASE2B (deoxyribonuclease 2 beta)
- ENDOG (endonuclease G)
- EXOG (exo/endonuclease G)
- REL (REL proto-oncogene, NF-kB subunit)
- VPS54 (VPS54 subunit of GARP complex)

GO term: DNA catabolic process
The cellular DNA metabolic process resulting in the breakdown of DNA, deoxyribonucleic acid, one of the two main types of nucleic acid, consisting of a long unbranched macromolecule formed from one or two strands of linked deoxyribonucleotides, the 3'-phosphate group of each constituent deoxyribonucleotide being joined in 3',5'-phosphodiester linkage to the 5'-hydroxyl group of the deoxyribose moiety of the next one.
Identifier: GO:0006308
Synonyms: DNA breakdown; DNA catabolism; DNA degradation
Parent terms: is a DNA metabolic process; is a nucleic acid catabolic process
Child terms with annotated genes: apoptotic DNA fragmentation (9); mitochondrial DNA catabolic process (1)
